Organism: Drosophila melanogaster
Source: Gene Ontology annotations
Aspect: molecular function
Evidence codes: IBA biological aspect of ancestor; IEA electronic annotation; ISS sequence or structural similarity

Genes annotated directly (5):
- Ube4B (Ubiquitination factor E4B): enables, IEA; ISS; IBA
- CG5087 (uncharacterized protein): enables, ISS
- CG2218 (uncharacterized protein): enables, ISS; IBA
- Ube4A (Ubiquitination factor E4A): enables, IEA; ISS; IBA
- hyd (hyperplastic discs): enables, IBA; ISS PMID:20109150

GO term: ubiquitin-ubiquitin ligase activity
Isoenergetic transfer of ubiquitin from one protein to an existing ubiquitin chain via the reaction X-ubiquitin + Y-ubiquitin = Y-ubiquitin-ubiquitin + X, where both the X-ubiquitin and Y-ubiquitin-ubiquitin linkages are thioester bonds between the C-terminal glycine of ubiquitin and a sulfhydryl side group of a cysteine residue.
Identifier: GO:0034450
Synonyms: E4
Parent terms: is a ubiquitin protein ligase activity
